Organism: Homo sapiens
Source: miEAA, NPInter mature

microRNAs (2):
hsa-miR-299-3p, hsa-miR-1298-5p

microRNA set: NONHSAG044838
